Disease: pulmonary hypertension, primary, 2
Species: Homo sapiens
Database: GenCC gene-disease validity submissions
Identifier: MONDO:0014134

Genes (1):
- SMAD9 (SMAD family member 9): limited (autosomal dominant, Ambry Genetics); strong (autosomal dominant, Labcorp Genetics (formerly Invitae)) PMID:19211612 PMID:19419974; strong (autosomal dominant, PanelApp Australia) PMID:19211612 PMID:21898662
